Organism: Caenorhabditis elegans
Source: WormEnrichr library GO Cellular Component AutoRIF
Set type: genes linked to the term through PubMed papers that mention both

Genes (12):
blos-8 arl-8 lmp-1 snpn-1 blos-9 glo-2 pgp-2 kxd-1 sam-4 cdf-2 blos-1 blos-2

Gene list: BLOC-1 complex (GO:0031083)
